Axonal Neuropathy
Homo sapiens, Harmonizome dataset DisGeNET Gene-Disease Associations

Link: https://www.disgenet.org/browser/0/1/0/C0270921
Set type: disease
Association: gene-disease associations curated from genetic association studies
Measurement: genetic association by data aggregation from genome-wide association and other genetic association studies

Genes (59):
AAAS, AIFM1, APTX, ATAD3A, ATL1, ATP7A, B3GAT1, BAG3, CANT1, CBLL2, CD28, CD80, CD86, COX20, CTLA4, DNM2, GARS1, GDAP1, GJB1, HINT1, HSPB1, HSPB2, HSPB3, HSPB8, JPH1,
KIF1A, KIF1B, KIF5A, LIG4, LMNA, MAD2L1BP, MFN2, MPV17, MPZ, MT-ATP6, MTMR2, MTRFR, MUL1, NEFL, NF2, PDK3, PIGB, PLP1, PMP22, PNKP, POLG, PRKN, RAB7A, SBF1, SETX,
SPG11, SURF1, TDP1, TOP1, TRIM2, TRPV4, TTR, TWNK, UCHL3
